Relations of Homo sapiens IL18 in MSigDB transcription factor motif sets, through Pathway Commons

IL18 has its expression controlled by DBP; ETV4; FOXA1; FOXO4; MAZ; SPI1.